# motor neuron migration (GO:0097475)

Organism: Caenorhabditis elegans
Source: WormEnrichr library Coexpression Predicted GO Biological Process 2018
Set type: genes predicted for the term from their co-expression with genes already linked to it

Genes (200):
aat-3 afd-1 ajm-1 alg-1 alg-2 apa-2 apl-1 aqp-2 asd-2 ast-1 atf-2 atgp-1 B0198.3 bug-1 C17H11.6 C56G2.4 cam-1 cbp-1 ccep-290 cdc-25.2 cdh-3 cdh-4 ced-11 ceh-20 ceh-22
ceh-27 ceh-31 ceh-32 ceh-34 ceh-37 ceh-48 ceh-6 ces-1 cfz-2 chd-3 che-2 clec-78 cls-3 cnt-2 coh-1 col-121 col-76 crb-1 cst-1 cwn-1 cwn-2 daf-1 daf-19 daf-3 dct-1
ddr-1 dep-1 dgn-1 dlg-1 dma-1 dpy-14 dpy-17 dpy-22 dpy-23 dpy-27 dsh-1 dyf-1 dys-1 ebax-1 efn-2 efn-4 egl-30 egl-38 egl-46 elks-1 elt-1 elt-6 epg-7 ergi-1 exc-4
exc-7 eya-1 F14B4.1 F47G4.4 fmi-1 frm-2 ftt-2 gap-2 gei-4 gldi-4 gldi-7 goa-1 grdn-1 hbl-1 hlb-1 hlh-14 hmg-1.2 hmp-1 hmr-1 hst-3.2 ina-1 jac-1 jmjd-3.1 kal-1 klc-2
kpc-1 lad-2 ldb-1 let-526 lgl-1 lim-7 lin-17 lin-59 lin-66 lit-1 lrch-1 mab-20 madd-2 magi-1 marc-4 mbk-2 mec-8 mig-10 mig-13 mig-15 mig-2 mks-3 mls-2 mps-2 myrf-2
nab-1 nhr-25 nsy-1 nsy-4 ntl-2.1 pdi-2 pha-2 pha-4 pkn-1 plr-1 plx-2 pros-1 ptp-3 ptrn-1 R09E10.5 rabr-1 rgl-1 rhgf-2 rrc-1 sax-3 sdn-1 sdpn-1 sfrp-1 shn-1 slo-1
sma-9 smp-1 snf-1 snx-27 sor-1 spc-1 sqt-3 sup-12 sup-26 sup-37 syd-1 syd-2 syg-1 syg-2 sym-2 tbx-2 ten-1 tlp-1 toca-1 tol-1 tsp-21 ttx-1 twf-2 twk-11 unc-112
unc-115 unc-129 unc-130 unc-3 unc-44 unc-5 unc-53 unc-6 unc-70 unc-73 unc-83 unc-84 unc-86 vab-23 vab-3 vab-9 vav-1 W03F9.4 wts-1 Y105E8B.9 Y67D8C.9 zag-1 zfh-2 zfp-1 zoo-1
